Organism: Mus musculus
Source: Alliance of Genome Resources curated wild-type expression (part 2 of 17)
Aspect: anatomical structure
Further genes annotated only to more specific terms: 3832

Genes expressed here, continued:
- Ndst2: (TS28, RT-PCR) PMID:11087757
- Panx1: (TS23, RNA in situ) PMID:21267068; (TS28, knock-in reporter) PMID:24194600
- Tut1: (TS21, RT-PCR) PMID:16033648; (TS27, RT-PCR) PMID:16033648
- Fstl5: (TS22, RNA in situ) PMID:15582152; (TS24, RNA in situ) PMID:15582152
- Dnm2: (TS28, RT-PCR) PMID:37042948; (TS22, RNA in situ) PMID:23092955; 2 more
- Insr: (TS26, RNA in situ) PMID:24952961; (TS21, RNA in situ) PMID:24952961; 3 more
- Fem1b (fem 1 homolog b): (TS28, northern) PMID:9828124
- Igfbp2 (insulin-like growth factor binding protein 2): (TS24, RNA in situ) PMID:24952961; (TS21, RNA in situ) PMID:24952961; 4 more
- Mrpl17: (TS28, RT-PCR) PMID:32987154; (TS28, RT-PCR) PMID:37940010
- Phyhipl (phytanoyl-CoA hydroxylase interacting protein-like): (TS23, RNA in situ) PMID:21267068
- Pts: (TS28, knock-in reporter) PMID:24194600
- Nrxn1: (TS28, RNA in situ) PMID:24952961; (TS24, RNA in situ) PMID:24952961; 9 more
- Ccnt1: (TS28, western) PMID:19364821
- Mthfd1l (methylenetetrahydrofolate dehydrogenase (NADP+ dependent) 1-like): (TS28, RT-PCR) PMID:24733394; (TS28, RT-PCR) PMID:34702858; 5 more
- Pcdhb9: (TS24, RNA in situ) PMID:24952961; (TS26, RNA in situ) PMID:24952961; 10 more
- Col11a1: (TS28, RNA in situ) PMID:24952961; (TS26, RNA in situ) PMID:24952961; 6 more
- Sstr4: (TS24, RNA in situ) PMID:24952961; (TS28, RT-PCR) PMID:25149275; 4 more
- Nr2f1: (TS19, RNA in situ) PMID:24952961; (TS19, RNA in situ) PMID:7947324; 9 more
- Ccnb1 (cyclin B1): (TS28, RT-PCR)
- Bex1: (TS21, RT-PCR) PMID:25143383; (TS28, northern) PMID:10072429; 2 more
- Mir322: (TS26, RT-PCR) PMID:41213800; (TS22, RT-PCR) PMID:27512039
- Ywhaz: (TS28, RT-PCR)
- Fbxl5 (F-box and leucine-rich repeat protein 5): (TS28, RT-PCR) PMID:23135277
- Adam23: (TS23, RT-PCR) PMID:14697522; (TS28, RT-PCR) PMID:14697522; 3 more
- Ryk (receptor-like tyrosine kinase): (TS21, RNA in situ) PMID:24952961; (TS19, RNA in situ) PMID:24952961; 8 more
- D030025E07Rik: (TS28, RT-PCR) PMID:34861058
- Gpr162 (G protein-coupled receptor 162): (TS23, RNA in situ) PMID:21267068
- Il7: (TS27, nuclease S1) PMID:8873768; (TS21, RT-PCR) PMID:8873768; 5 more
- Smo: (TS19, RNA in situ) PMID:24952961; (TS24, RNA in situ) PMID:24952961; 4 more
- Cryzl1: (TS28, RT-PCR) PMID:12466854; (TS17, RNA in situ) PMID:12466854; 2 more
- Neo1: (TS26, RNA in situ) PMID:24952961; (TS26, RNA in situ) PMID:9441666; 9 more
- Aktip: (TS28, northern) PMID:9383278
- Zfp57: (TS23, RNA in situ) PMID:21267068
- Gatad2b (GATA zinc finger domain containing 2B): (TS23, RT-PCR) PMID:38238293; (TS28, RT-PCR) PMID:38238293; 2 more
- Leng8: (TS24, RNA in situ) PMID:15582152; (TS22, RNA in situ) PMID:15582152
- Pcdhb1: (TS28, RT-PCR) PMID:18279309; (TS24, RT-PCR) PMID:18279309; 5 more
- Scg3: (TS23, RNA in situ) PMID:21267068; (TS28, RT-PCR); 5 more
- Bcl7b: (TS28, knock-in reporter) PMID:24194600
- Selplg: (TS28, RNA in situ) PMID:24952961; (TS24, RNA in situ) PMID:24952961; 2 more
- Mael: (TS28, RNA in situ) PMID:24952961
- Pkd1: (TS21, RNA in situ) PMID:24952961; (TS19, RNA in situ) PMID:24952961; 11 more
- Ggn: (TS28, RT-PCR) PMID:23451117
- Arx: (TS26, RNA in situ) PMID:24952961; (TS24, RT-PCR) PMID:11971879; 14 more
- Dvl2: (TS27, RNA in situ) PMID:16487141; (TS20, RNA in situ) PMID:16487141; 10 more
- Ntaq1: (TS28, knock-in reporter) PMID:24194600
- 1810034E14Rik: (TS28, RT-PCR) PMID:29716997
- Rab39a (RAB39A, member RAS oncogene family): (TS28, knock-in reporter) PMID:24194600
- Cdh18: (TS24, RNA in situ) PMID:24952961; (TS28, RT-PCR) PMID:22102170; 6 more
- Dlx2: (TS24, RNA in situ) PMID:24952961; (TS17, RNA in situ) PMID:24146773; 9 more
- Orc2: (TS28, northern) PMID:8808289
- Rhot2: (TS20, western) PMID:29311115; (TS26, western) PMID:27705781
- Golga5: (TS23, immunohistochemistry) PMID:28509431; (TS28, knock-in reporter) PMID:24194600
- Ahcy: (TS18, RT-PCR) PMID:34702858; (TS28, RT-PCR) PMID:34702858; 4 more
- Pcdh8: (TS28, northern) PMID:9787079
- Zfp36l1 (zinc finger protein 36, C3H type-like 1): (TS28, RT-PCR)
- Hspa8: (TS22, western) PMID:9431456; (TS19, western) PMID:9431456; 4 more
- Igfbp3: (TS28, knock-in reporter) PMID:24194600; (TS21, RNA in situ) PMID:24952961; 8 more
- Asic2: (TS28, RNA in situ) PMID:24952961; (TS26, RNA in situ) PMID:24952961; 3 more
- Spink8: (TS19, RT-PCR) PMID:19164599; (TS22, RT-PCR) PMID:19164599; 1 more
- Mks1: (TS23, RNA in situ) PMID:16415886
- Nuak1: (TS28, western) PMID:40770117; (TS26, western) PMID:40770117; 10 more
- Cdk18: (TS26, northern) PMID:1437147; (TS28, northern) PMID:1437147
- Hc: (TS28, RT-PCR) PMID:8138038; (TS27, RT-PCR) PMID:8138038; 2 more
- Opa1: (TS25, immunohistochemistry) PMID:15161824; (TS24, immunohistochemistry) PMID:15161824
- Dmgdh: (TS21, RT-PCR) PMID:34702858; (TS25, RT-PCR) PMID:34702858; 4 more
- Satb1: (TS28, RNA in situ) PMID:24952961; (TS28, knock-in reporter) PMID:24194600; 5 more
- Fbxo5: (TS28, RT-PCR) PMID:16456547
- Wnt5b: (TS28, northern) PMID:2279700; (TS26, RNA in situ) PMID:24952961; 9 more
- Cul4b: (TS21, immunohistochemistry) PMID:30992047; (TS21, western) PMID:30992047
- Rimoc1: (TS23, RNA in situ) PMID:21267068
- Nphp1: (TS28, RT-PCR) PMID:10739664; (TS28, knock-in reporter) PMID:24194600
- Ssbp2 (single-stranded DNA binding protein 2): (TS23, RNA in situ) PMID:21267068
- Ern1 (endoplasmic reticulum to nucleus signalling 1): (TS27, RT-PCR) PMID:11146108; (TS28, RT-PCR) PMID:11146108; 3 more
- Hspa5: (TS25, western) PMID:27796797; (TS28, knock-in reporter) PMID:24194600; 15 more
- Mir500: (TS25, northern) PMID:16566924; (TS26, northern) PMID:16566924; 4 more
- Dcps: (TS28, knock-in reporter) PMID:24194600
- Lnpk (lunapark, ER junction formation factor): (TS22, RNA in situ) PMID:30032983; (TS24, RT-PCR) PMID:30032983; 3 more
- Rpl28: (TS28, northern) PMID:7515017
- Gnpnat1: (TS28, northern) PMID:10777580
- Rufy1: (TS27, western) PMID:24720729; (TS27, RT-PCR) PMID:24720729
- Faap100: (TS23, RNA in situ) PMID:21267068
- Plet1: (TS28, RT-PCR) PMID:17302988; (TS28, northern) PMID:15203209
- Nck2: (TS28, northern) PMID:9737977; (TS26, RNA in situ) PMID:24952961; 5 more
- D11Bhm187: (TS27, RT-PCR) PMID:8036002
- AI606473 (expressed sequence AI606473): (TS22, RNA in situ) PMID:17953485
- Socs7: (TS28, RNA in situ) PMID:15494444; (TS28, northern) PMID:15494444
- Ndst3: (TS28, RT-PCR) PMID:11087757
- Frmd4b: (TS28, knock-in reporter) PMID:24194600
- Suz12: (TS25, northern) PMID:19535498; (TS20, RT-PCR) PMID:16138909; 5 more
- Hoxd4: (TS26, RNA in situ) PMID:24952961; (TS28, RNA in situ) PMID:24952961; 3 more
- Halr1: (TS28, knock-in reporter) PMID:26034286
- Prrx1 (paired related homeobox 1): (TS28, RNA in situ) PMID:24952961; (TS28, northern) PMID:1383943; 5 more
- Isg15: (TS28, RT-PCR) PMID:32277054; (TS17, RT-PCR) PMID:32277054; 2 more
- Sox10: (TS26, RNA in situ) PMID:24952961; (TS28, northern) PMID:9425902; 6 more
- Sox7: (TS24, RNA in situ) PMID:24952961; (TS21, RNA in situ) PMID:24952961; 4 more
- Prkar2b: (TS22, RNA in situ) PMID:2619996
- Cfap20: (TS28, northern) PMID:8688464
- Slc22a29: (TS28, RT-PCR) PMID:19417012
- Dscam: (TS23, RT-PCR) PMID:12466855; (TS20, RNA in situ) PMID:11237714; 9 more
- Wnt6: (TS26, RNA in situ) PMID:24952961; (TS28, RNA in situ) PMID:24952961; 1 more
- Nsun7: (TS28, knock-in reporter) PMID:24194600
- Pim2: (TS28, northern) PMID:15199164; (TS28, northern) PMID:9294606
- Dct: (TS28, western) PMID:16857183; (TS25, RT-PCR) PMID:16857183; 4 more
- Atic: (TS24, RNA in situ) PMID:15582152; (TS22, RNA in situ) PMID:15582152
- Mrps9: (TS28, RT-PCR) PMID:32987154
- Pura (purine rich element binding protein A): (TS28, RNA in situ) PMID:24952961; (TS28, western) PMID:18413649
- Ppp3r1: (TS28, western) PMID:22984995
- Septin1: (TS22, western) PMID:32146512; (TS27, western) PMID:32146512; 4 more
- Tm9sf4: (TS24, RNA in situ) PMID:15582152; (TS28, immunohistochemistry) PMID:38719197; 1 more
- Tnfrsf8: (TS28, RT-PCR)
- Myh11: (TS26, RT-PCR) PMID:15331365; (TS28, RT-PCR); 1 more
- Sun2 (Sad1 and UNC84 domain containing 2): (TS28, knock-in reporter) PMID:24194600
- Dgkz: (TS28, western) PMID:9657393; (TS20, western) PMID:9657393; 8 more
- Fabp3: (TS28, northern) PMID:7956838; (TS28, RT-PCR); 1 more
- Dip2b: (TS28, western) PMID:32153366; (TS28, knock-in reporter) PMID:32153366
- Npy1r: (TS27, RNase protection) PMID:9722158; (TS26, RNase protection) PMID:9722158; 8 more
- Ccdc180: (TS28, knock-in reporter) PMID:24194600
- Hnrnpa2b1: (TS28, RT-PCR) PMID:28077597; (TS28, western) PMID:28077597
- Fkbp7: (TS22, RNA in situ) PMID:15582152; (TS24, RNA in situ) PMID:15582152
- Kcnj6: (TS27, RT-PCR) PMID:12466855; (TS28, RT-PCR); 12 more
- Actb: (TS28, northern) PMID:12191433; (TS28, northern) PMID:11318609; 7 more
- Sirt7: (TS28, northern) PMID:16618798; (TS28, western) PMID:16618798
- Slc4a4: (TS28, RNA in situ) PMID:21267068
- Eid1: (TS28, northern) PMID:14585496
- Astn2: (TS20, northern) PMID:20573900; (TS22, western) PMID:20573900; 9 more
- Sema6a: (TS26, RNA in situ) PMID:24952961; (TS21, RNA in situ) PMID:24952961; 4 more
- Blm: (TS28, RT-PCR) PMID:14642567
- Gdap1l1: (TS23, RNA in situ) PMID:21267068
- Egr2: (TS28, RNA in situ) PMID:24952961; (TS21, RNA in situ) PMID:24952961; 3 more
- A230006K03Rik: (TS28, RT-PCR) PMID:16404148; (TS23, RNA in situ) PMID:21267068
- Pgf: (TS28, RT-PCR) PMID:8903720
- Spen: (TS19, RNA in situ) PMID:24952961; (TS21, RT-PCR) PMID:16033648; 4 more
- Ankrd17: (TS28, RT-PCR) PMID:17431699; (TS21, RT-PCR) PMID:17431699
- Myo1h: (TS28, knock-in reporter) PMID:24194600
- Zfp27: (TS28, northern) PMID:3143103
- Nudt6: (TS28, RT-PCR) PMID:23020941; (TS26, RT-PCR) PMID:23020941; 4 more
- DXHXS423: (TS28, northern) PMID:7757076
- Mapk8: (TS19, RNA in situ) PMID:24952961; (TS21, RNA in situ) PMID:24952961; 8 more
- Dnaaf6: (TS28, RT-PCR) PMID:24421334
- Hivep2: (TS28, RNA in situ) PMID:24952961; (TS26, RNA in situ) PMID:24952961; 2 more
- Tmem184c: (TS24, RNA in situ) PMID:15582152; (TS23, RNA in situ) PMID:21267068; 1 more
- Pak1: (TS26, RNA in situ) PMID:24952961; (TS21, RNA in situ) PMID:24952961; 6 more
- Mpzl1: (TS20, immunohistochemistry) PMID:17440960; (TS28, RT-PCR) PMID:17440960
- Hnrnpr (heterogeneous nuclear ribonucleoprotein R): (TS26, western) PMID:16236758; (TS21, RT-PCR) PMID:16033648; 3 more
- Rabgap1l: (TS28, RT-PCR) PMID:10585558; (TS28, northern) PMID:10585558
- Zfp119a: (TS28, knock-in reporter) PMID:24194600
- Zfhx2: (TS24, knock-in reporter) PMID:16257534; (TS21, RT-PCR) PMID:23300874; 19 more
- Gng2 (guanine nucleotide binding protein (G protein), gamma 2): (TS23, RNA in situ) PMID:21267068
- Mfap4: (TS24, RNA in situ) PMID:24952961; (TS26, RNA in situ) PMID:24952961; 3 more
- Tph2: (TS21, RT-PCR) PMID:19181488; (TS17, RNA in situ) PMID:17182745; 15 more
- Agbl1: (TS27, RT-PCR) PMID:16952463; (TS25, RT-PCR) PMID:16952463; 1 more
- Kansl3: (TS22, western) PMID:32541879
- Snhg11: (TS24, RNA in situ) PMID:15582152; (TS22, RNA in situ) PMID:15582152
- Rnd3: (TS22, RNA in situ) PMID:15582152; (TS28, RT-PCR) PMID:23630292; 1 more
- Gabrd: (TS19, RNA in situ) PMID:24952961; (TS21, RNA in situ) PMID:24952961; 4 more
- Lncenc1: (TS28, knock-in reporter) PMID:26034286
- Ptchd1: (TS22, RNA in situ) PMID:20844286; (TS28, RNA in situ) PMID:20844286; 3 more
- Nfix: (TS28, northern) PMID:9056636; (TS28, RT-PCR) PMID:16059910; 6 more
- Jag2: (TS28, RNA in situ) PMID:24952961; (TS28, RNA in situ) PMID:34518561; 9 more
- Cog3 (component of oligomeric golgi complex 3): (TS28, knock-in reporter) PMID:24194600
- Tbkbp1: (TS28, knock-in reporter) PMID:24194600
- Sema4b: (TS23, RNA in situ) PMID:8812066; (TS20, RNA in situ) PMID:8812066; 1 more
- Slc18a1: (TS28, RNA in situ) PMID:24952961; (TS28, RT-PCR); 1 more
- Ccnt2: (TS28, western) PMID:19364821; (TS28, knock-in reporter) PMID:24194600
- Iah1: (TS23, RNA in situ) PMID:21267068
- Col11a2: (TS21, RNA in situ) PMID:24952961; (TS28, RT-PCR) PMID:15112104; 5 more
- Clk3: (TS28, northern) PMID:9307018
- Zap70: (TS28, northern) PMID:7553892; (TS23, RNA in situ) PMID:7553892; 1 more
- Kcnj10: (TS28, knock-in reporter) PMID:24194600; (TS28, RT-PCR) PMID:11401431
- Gsx2: (TS21, RNA in situ) PMID:24952961; (TS24, RNA in situ) PMID:24952961; 2 more
- Pnn: (TS23, RNA in situ) PMID:21122108; (TS22, RNA in situ) PMID:21122108; 8 more
- Copa: (TS28, RT-PCR) PMID:11401431
- Bmp1: (TS24, RNA in situ) PMID:24952961; (TS28, RNA in situ) PMID:24952961; 3 more
- Ctnna2: (TS23, RNA in situ) PMID:21267068; (TS28, western) PMID:8174789; 9 more
- Exd2: (TS23, RNA in situ) PMID:21267068
- Aimp1: (TS21, RNA in situ) PMID:10878614; (TS21, RNA in situ) PMID:9770485; 6 more
- Prkag2: (TS28, western) PMID:22683324; (TS28, RT-PCR) PMID:22683324
- Kank1: (TS23, RNA in situ) PMID:21267068
- Oasl2: (TS17, RT-PCR) PMID:32277054; (TS27, RT-PCR) PMID:32277054; 2 more
- Mrps31: (TS28, RT-PCR) PMID:32987154
- Mepe: (TS28, RT-PCR) PMID:12421822
- Ell: (TS28, northern) PMID:9037066
- Ppia: (TS27, northern) PMID:9559670; (TS27, RT-PCR) PMID:14507777; 6 more
- Gcn1: (TS26, RT-PCR) PMID:32324833
- Scaper: (TS22, RT-PCR) PMID:28794130; (TS22, RNA in situ) PMID:15582152; 3 more
- Idh1: (TS28, RT-PCR) PMID:25218477; (TS25, RT-PCR) PMID:25218477; 7 more
- Mir375: (TS28, RT-PCR) PMID:20584986
- Tor2a: (TS25, western) PMID:20015956
- Rtn4rl1: (TS28, RT-PCR) PMID:14664809; (TS23, RT-PCR) PMID:14664809; 3 more
- Nmb: (TS21, RNA in situ) PMID:24952961; (TS24, RNA in situ) PMID:24952961; 3 more
- Cables1: (TS25, western) PMID:10896159; (TS28, northern) PMID:10896159; 3 more
- Majin: (TS28, RT-PCR) PMID:34326397
- Hdgf: (TS28, northern) PMID:18570251; (TS28, western) PMID:18570251
- Trim39 (tripartite motif-containing 39): (TS28, knock-in reporter) PMID:24194600
- Rdh10: (TS26, RT-PCR) PMID:18399539; (TS22, RT-PCR) PMID:18399539; 5 more
- Pygo1 (pygopus 1): (TS21, RNA in situ) PMID:24952961; (TS26, RNA in situ) PMID:24952961; 3 more
- Ereg: (TS28, RNA in situ) PMID:24952961; (TS21, RNA in situ) PMID:24952961
- Sipa1l1: (TS28, knock-in reporter) PMID:24194600
- Drg1: (TS25, northern) PMID:1378265; (TS25, northern) PMID:1280421; 15 more
- Akna: (TS26, RNA in situ) PMID:24952961; (TS21, RNA in situ) PMID:24952961; 3 more
- Pcdhb22: (TS24, RT-PCR) PMID:18279309; (TS28, western) PMID:18279309; 8 more
- Rpgr: (TS28, northern) PMID:9677393; (TS23, RNA in situ) PMID:21267068; 1 more
- Eef1a1: (TS28, RT-PCR)
- Kmt5b: (TS27, RNA in situ) PMID:36897941; (TS20, RNA in situ) PMID:36897941; 2 more
- Eif2ak2: (TS27, RT-PCR) PMID:16033648; (TS28, RT-PCR) PMID:12161430; 2 more
- Ctf1: (TS23, immunohistochemistry) PMID:8625793; (TS27, western) PMID:8625793; 1 more
- Trappc14: (TS23, RNA in situ) PMID:21267068
- Tmco6: (TS28, knock-in reporter) PMID:24194600
- 2700033N17Rik: (TS20, RNA in situ) PMID:29237115
- Epn3: (TS28, knock-in reporter) PMID:24194600
- Ilf2: (TS28, northern) PMID:11804788
- Ddo: (TS23, RT-PCR) PMID:26961959; (TS28, RT-PCR) PMID:26961959; 3 more
- Olr1 (oxidized low density lipoprotein (lectin-like) receptor 1): (TS28, RT-PCR) PMID:18474940
- St3gal3: (TS22, northern) PMID:9184827; (TS28, RT-PCR) PMID:10381338; 3 more
- Plcb4: (TS21, RNA in situ) PMID:24952961; (TS19, RNA in situ) PMID:24952961; 3 more
- Dlx6: (TS24, RNA in situ) PMID:24952961; (TS28, RNA in situ) PMID:24952961; 3 more
- Cox7b2: (TS28, RT-PCR) PMID:34326397
- F8a: (TS27, RT-PCR) PMID:15908953
- Col23a1: (TS21, RNA in situ) PMID:24952961; (TS24, RNA in situ) PMID:24952961; 6 more
- Ppargc1a: (TS28, RNA in situ) PMID:24952961; (TS24, RNA in situ) PMID:24952961; 5 more
- Dnajb3: (TS28, knock-in reporter) PMID:24194600
- Erg: (TS28, RT-PCR) PMID:12466854; (TS28, RT-PCR) PMID:37930129; 9 more
- Srsf6: (TS21, RT-PCR) PMID:16033648; (TS27, RT-PCR) PMID:16033648
- Gpx8: (TS23, RNA in situ) PMID:21267068
- Prokr1: (TS28, knock-in reporter) PMID:24194600
- Prox1: (TS22, RNA in situ) PMID:7908825; (TS24, RNA in situ) PMID:24952961; 4 more
- Htr1d: (TS24, RNA in situ) PMID:24952961; (TS28, RNA in situ) PMID:24952961; 3 more
- Mir25: (TS28, RT-PCR) PMID:17597072
- Slc25a5: (TS28, western) PMID:27048932; (TS28, western) PMID:9207786; 2 more
- Hmgb3: (TS19, RNA in situ) PMID:24952961; (TS21, RNA in situ) PMID:24952961; 3 more
- Pnisr: (TS23, RNA in situ) PMID:21267068
- Hspe1: (TS22, RNA in situ) PMID:23106268
- Egr1: (TS21, RNA in situ) PMID:24952961; (TS24, RNA in situ) PMID:24952961; 5 more
- Dcp1a: (TS28, western) PMID:33813271; (TS28, western) PMID:19084008; 2 more
- Khdrbs3 (KH domain containing, RNA binding, signal transduction associated 3): (TS28, knock-in reporter) PMID:24194600; (TS21, RT-PCR) PMID:16033648; 2 more
- Pskh1: (TS28, knock-in reporter) PMID:24194600; (TS28, RT-PCR) PMID:15537664
- Avl9: (TS23, RNA in situ) PMID:21267068
- Fbxw7: (TS28, RNA in situ) PMID:24952961; (TS19, RNA in situ) PMID:24952961; 4 more
- Mta1: (TS28, RNA in situ) PMID:24952961; (TS24, RNA in situ) PMID:24952961; 3 more
- Pon2: (TS28, knock-in reporter) PMID:24194600; (TS27, RT-PCR) PMID:12840045; 2 more
- Mgl2: (TS28, RT-PCR) PMID:12016228
- Fam216a: (TS23, RNA in situ) PMID:21267068
- Mrfap1: (TS28, northern) PMID:15367658
- Cpt1c: (TS23, RNA in situ) PMID:21267068
- Tuba8: (TS27, RT-PCR) PMID:20466094; (TS20, RT-PCR) PMID:20466094; 5 more
- Pcdhga10: (TS21, RT-PCR) PMID:24698270
- Pisd-ps3: (TS23, RNA in situ) PMID:21267068
- S100a6: (TS28, knock-in reporter) PMID:24194600
- Nmt1: (TS28, northern) PMID:15753093; (TS28, knock-in reporter) PMID:15753093
- Pcbd1: (TS28, RNA in situ) PMID:24952961; (TS26, RNA in situ) PMID:24952961; 3 more
- Itpk1: (TS28, immunohistochemistry) PMID:19482943; (TS28, western) PMID:19482943
- Abcc12: (TS28, RT-PCR) PMID:12801629
- Wnk1: (TS27, RNA in situ) PMID:23451271; (TS20, RNA in situ) PMID:23451271; 7 more
- Rtn4ip1: (TS28, knock-in reporter) PMID:24194600
- Cfap157: (TS28, RT-PCR) PMID:27965440; (TS26, RT-PCR) PMID:27965440
- Irf3: (TS28, western) PMID:19091986; (TS21, western) PMID:19091986; 4 more
- Taf1 (TATA-box binding protein associated factor 1): (TS17, RNA in situ) PMID:24146773; (TS27, RT-PCR) PMID:22842574; 3 more
- Srms: (TS28, RT-PCR)
- Prdm16: (TS23, western) PMID:33268499; (TS22, RNA in situ) PMID:19853285; 2 more
- Adap2: (TS22, RT-PCR) PMID:16138909; (TS20, RT-PCR) PMID:16138909
- Ficd (FIC domain containing): (TS28, knock-in reporter) PMID:24194600
- Jak3: (TS28, RT-PCR)
- St14 (suppression of tumorigenicity 14 (colon carcinoma)): (TS28, RT-PCR) PMID:20152175
- Nfil3: (TS28, RT-PCR) PMID:19995955; (TS21, RNA in situ) PMID:24952961; 4 more
- Gpr3: (TS28, knock-in reporter); (TS28, RT-PCR)
- Nr3c1: (TS22, immunohistochemistry) PMID:19562035; (TS28, western) PMID:9843504; 8 more
- Tekt1: (TS28, northern) PMID:9786996
- Gsx1: (TS21, RNA in situ) PMID:24952961; (TS28, RT-PCR); 4 more
- Itln1 (intelectin 1 (galactofuranose binding)): (TS28, RT-PCR) PMID:15222482
- Exosc10: (TS28, RT-PCR) PMID:37940010
- Esyt1: (TS28, RT-PCR) PMID:25486202
- Rere: (TS23, RNA in situ) PMID:21267068; (TS28, RNA in situ) PMID:24952961; 4 more
- Ascl2: (TS22, RT-PCR) PMID:20168089
- Zfhx2os: (TS24, RNA in situ) PMID:16257534; (TS27, northern) PMID:16257534; 5 more
- Eif4enif1: (TS28, RT-PCR) PMID:16343815
- Rev3l: (TS28, knock-in reporter) PMID:24194600; (TS23, RNA in situ) PMID:21267068; 2 more
- Rapgef1: (TS24, western) PMID:15062102; (TS24, western) PMID:25982384; 3 more
- Cdkn1b: (TS26, western) PMID:15652749; (TS19, western) PMID:21172336; 4 more
- Slc26a4: (TS23, RNA in situ) PMID:21267068
- Nrsn2: (TS28, northern) PMID:16527258
- Wnt2b: (TS28, RNA in situ) PMID:24952961; (TS17, RNA in situ) PMID:9584130; 5 more
- Gm5094 (predicted gene 5094): (TS23, RNA in situ) PMID:21267068
- Spa17: (TS28, western) PMID:11415432; (TS28, RT-PCR) PMID:11415432
- Gda: (TS28, RNA in situ) PMID:24952961; (TS26, RNA in situ) PMID:24952961; 1 more
- Prkd3: (TS22, immunohistochemistry) PMID:18439271
- Penk: (TS22, RNA in situ) PMID:33798452; (TS28, RNA in situ) PMID:24952961; 7 more
- Sulf2 (sulfatase 2): (TS19, knock-in reporter) PMID:17593974; (TS17, knock-in reporter) PMID:17593974
- Cdh24: (TS21, RNA in situ) PMID:24952961; (TS24, RNA in situ) PMID:24952961; 6 more
- Cd33: (TS28, knock-in reporter) PMID:24194600
- Fzd6: (TS19, RNA in situ) PMID:24952961; (TS26, RNA in situ) PMID:24952961; 6 more
- Ighm: (TS28, immunohistochemistry) PMID:29507409
- Ptpdc1: (TS28, RT-PCR) PMID:31354981; (TS28, knock-in reporter) PMID:24194600
- Paox: (TS28, RT-PCR) PMID:12660232
- Lamtor1: (TS28, northern) PMID:19177150
- Vdac1: (TS26, western) PMID:40025034; (TS27, western) PMID:11585841; 1 more
- Ripply3: (TS17, RNA in situ) PMID:12466854; (TS28, RT-PCR) PMID:12466854
- Slitrk3: (TS26, RNA in situ) PMID:19924824; (TS28, northern) PMID:14550773; 1 more
- Atrn: (TS23, RNA in situ) PMID:21267068
- Eif3b: (TS27, RT-PCR) PMID:16033648; (TS21, RT-PCR) PMID:16033648
- Gas1: (TS27, northern) PMID:11456441; (TS28, RNA in situ) PMID:24952961; 9 more
- Dleu2: (TS25, RNA in situ) PMID:15188451; (TS22, RNA in situ) PMID:15188451
- Entpd1: (TS28, knock-in reporter) PMID:24194600
- Tnfrsf1b: (TS27, RT-PCR) PMID:8138038; (TS22, RT-PCR) PMID:10077625; 3 more
- Pip4k2b: (TS28, northern) PMID:15018809
- Kcnq4: (TS28, RT-PCR) PMID:16207888
- Rhbdd2: (TS28, western) PMID:23386608; (TS28, northern) PMID:23386608
- Mrc1 (mannose receptor, C type 1): (TS22, immunohistochemistry) PMID:40934928; (TS20, immunohistochemistry) PMID:40934928; 1 more
- Ntn3: (TS22, northern) PMID:10366627; (TS24, northern) PMID:10366627; 5 more
- Sema3f: (TS28, knock-in reporter) PMID:24194600; (TS26, RNA in situ) PMID:24952961; 7 more
- Slc61a1: (TS28, immunohistochemistry) PMID:27272503; (TS28, western) PMID:27272503; 1 more
- Mia3: (TS20, RNA in situ) PMID:15183315
- Airn: (TS22, RT-PCR) PMID:20168089
- Stk16: (TS28, RNA in situ) PMID:9817935; (TS28, northern) PMID:9878782; 3 more
- Fam53b: (TS28, knock-in reporter) PMID:24194600
- Psmc4: (TS20, western) PMID:26655835
- Dlx3: (TS28, RNA in situ) PMID:24952961
- P4ha2 (procollagen-proline, 2-oxoglutarate 4-dioxygenase (proline 4-hydroxylase), alpha II polypeptide): (TS28, RT-PCR) PMID:41999892; (TS27, RT-PCR) PMID:41999892
- Brsk2: (TS23, western) PMID:23275438; (TS28, western) PMID:23275438
- Avp: (TS28, knock-in reporter) PMID:24194600; (TS24, RNA in situ) PMID:24952961; 8 more
- Gigyf1: (TS23, RNA in situ) PMID:21267068; (TS28, northern) PMID:12771153
- Nr2f2: (TS26, RNA in situ) PMID:8183930; (TS26, RNA in situ) PMID:24952961; 8 more
- Zkscan1: (TS28, RNA in situ) PMID:24952961; (TS21, RNA in situ) PMID:24952961; 4 more
- Ptpn5 (protein tyrosine phosphatase, non-receptor type 5): (TS23, RNA in situ) PMID:21267068
- Wnt2: (TS28, northern) PMID:17943183; (TS28, RNA in situ) PMID:24952961
- Doc2b: (TS21, RNA in situ) PMID:24952961; (TS28, RNA in situ) PMID:24952961; 3 more
- Zfp64: (TS28, northern) PMID:18430783; (TS28, RT-PCR) PMID:18430783
- Shtn1 (shootin 1): (TS27, western) PMID:23864681; (TS21, western) PMID:23864681; 4 more
- G6pdx: (TS28, RT-PCR) PMID:9169132
- Ptgs1: (TS26, western) PMID:20236942
- Fyttd1: (TS26, western) PMID:38331934; (TS22, western) PMID:38331934; 2 more
- Angptl1: (TS28, RT-PCR) PMID:17676644; (TS21, RNA in situ) PMID:24952961; 2 more
- Ccdc141: (TS24, western) PMID:20956536; (TS26, western) PMID:20956536; 1 more
- Hbp1: (TS21, RNA in situ) PMID:24952961; (TS19, RNA in situ) PMID:24952961; 3 more
- Mrpl54 (mitochondrial ribosomal protein L54): (TS28, RT-PCR) PMID:32987154; (TS22, RNA in situ) PMID:23106268
- Lipa (lipase A, lysosomal acid type): (TS28, northern) PMID:8725147
- 1810015C11Rik: (TS22, RNA in situ) PMID:15582152; (TS24, RNA in situ) PMID:15582152
- Npffr2: (TS28, RNA in situ) PMID:24952961; (TS26, RNA in situ) PMID:24952961; 3 more
- Phyhip: (TS28, western) PMID:10686344; (TS28, western) PMID:16924111; 8 more
- Macrod2 (mono-ADP ribosylhydrolase 2): (TS26, RT-PCR) PMID:17586838; (TS26, RNA in situ) PMID:17586838; 5 more
- Ppm1a: (TS28, northern) PMID:12151101
- Cep350: (TS28, RT-PCR) PMID:27965440
- Lin7c: (TS28, western) PMID:10846156; (TS23, western) PMID:10846156; 4 more
- Zhx2: (TS26, RNA in situ) PMID:24952961; (TS24, RNA in situ) PMID:24952961; 3 more
- Trp53bp2: (TS19, RT-PCR) PMID:9021147; (TS21, RT-PCR) PMID:16702401; 1 more
- Ssh3: (TS28, northern) PMID:14531860
- Cdk16: (TS28, northern) PMID:1437147; (TS26, northern) PMID:1437147
- Mir199a-2: (TS23, RT-PCR) PMID:37679839
- Glul: (TS26, RNA in situ) PMID:24952961; (TS26, RT-PCR) PMID:39032541; 4 more
- Atp7a: (TS28, northern) PMID:8054977; (TS28, northern) PMID:8082762
- Adgrl1: (TS24, RNA in situ) PMID:15582152; (TS28, western) PMID:36453010; 5 more
- Dpysl5 (dihydropyrimidinase-like 5): (TS19, RNA in situ) PMID:24952961; (TS28, northern) PMID:10956643; 6 more
- Ppm1b: (TS28, western) PMID:17499977
- Idnk: (TS23, RNA in situ) PMID:21267068
- Dnaja1: (TS28, northern) PMID:1378265; (TS23, northern) PMID:1378265; 4 more
- Grin2a: (TS26, RNA in situ) PMID:24952961; (TS19, RNA in situ) PMID:24952961; 4 more
- Acsbg1: (TS27, northern) PMID:14516277; (TS28, northern) PMID:14516277; 2 more
- Gpr173: (TS23, RNA in situ) PMID:21267068
- Vil1: (TS28, RT-PCR)
- Mrps33: (TS28, RT-PCR) PMID:32987154; (TS28, RT-PCR) PMID:10217254; 3 more
- Gipc3: (TS28, RT-PCR) PMID:11836631
- Maf: (TS21, RNA in situ) PMID:24952961; (TS27, northern) PMID:12381733; 4 more
- Gmip: (TS28, knock-in reporter) PMID:24194600
- Jazf1: (TS26, RNA in situ) PMID:24952961; (TS28, RNA in situ) PMID:24952961; 3 more
- Trhr: (TS28, RNA in situ) PMID:24952961; (TS24, RNA in situ) PMID:24952961; 4 more
- Rims1: (TS26, western) PMID:19723784; (TS26, western) PMID:28598330
- Ptger3: (TS28, RT-PCR)
- Zpr1: (TS28, northern) PMID:8650580
- Vip: (TS27, northern) PMID:8627335; (TS19, RNA in situ) PMID:24952961; 10 more
- Rsph1: (TS17, RNA in situ) PMID:12466854; (TS23, RT-PCR) PMID:12466855; 3 more
- Synpr: (TS28, RNA in situ) PMID:24952961; (TS19, RNA in situ) PMID:24952961; 3 more
- Gabrq: (TS28, knock-in reporter); (TS28, RT-PCR); 4 more
- Nup98: (TS25, western) PMID:26510501
- Gemin4: (TS26, western) PMID:16236758; (TS28, western) PMID:16236758; 1 more
- Nme4: (TS28, western) PMID:24587121; (TS28, RT-PCR) PMID:24587121
- Cort: (TS26, RNA in situ) PMID:24952961; (TS28, RNA in situ) PMID:24952961
- Nkx2-4: (TS28, RNA in situ) PMID:24952961; (TS19, RNA in situ) PMID:24952961; 3 more
- Tnfrsf1a: (TS23, RT-PCR) PMID:8138038; (TS28, knock-in reporter) PMID:24194600; 4 more
- Leprotl1: (TS28, knock-in reporter) PMID:24194600
- Lrfn1: (TS28, northern) PMID:16828986
- Fam3c: (TS28, western) PMID:27256505; (TS24, RNA in situ) PMID:24952961; 6 more
- Mreg: (TS28, northern) PMID:15550542
- Nsmce2: (TS21, immunohistochemistry) PMID:26443207
- Map1lc3a: (TS26, western) PMID:26235979; (TS28, western) PMID:26235979; 1 more
- Atf7: (TS28, knock-in reporter) PMID:24194600
- Mrpl47: (TS28, RT-PCR) PMID:32987154; (TS28, knock-in reporter) PMID:24194600
- Pcdhb4: (TS22, RNA in situ) PMID:15582152; (TS24, RNA in situ) PMID:15582152; 1 more
- Elmod2: (TS28, knock-in reporter) PMID:24194600
- Trpt1: (TS28, northern) PMID:12051830
- Unc5b: (TS19, RNA in situ) PMID:24952961; (TS21, RNA in situ) PMID:24952961; 3 more
- Sdha: (TS28, knock-in reporter) PMID:24194600
- Trip12: (TS24, RNA in situ) PMID:15582152; (TS22, RNA in situ) PMID:15582152
- Rps7: (TS28, RT-PCR) PMID:32299058
- Unc13b: (TS28, knock-in reporter) PMID:24194600
- Zfp354c: (TS25, northern) PMID:12070276; (TS27, northern) PMID:12070276; 5 more
- Tspear: (TS28, RT-PCR) PMID:12466854; (TS17, RNA in situ) PMID:12466854
- Vldlr: (TS28, RT-PCR) PMID:31202927; (TS28, northern) PMID:8013374; 1 more
- Exosc6: (TS28, RT-PCR) PMID:37940010
- Mrtfb: (TS28, northern) PMID:12397177
- Slc6a20a: (TS28, western) PMID:35321029; (TS26, western) PMID:35321029; 1 more
- Def8: (TS28, northern) PMID:10460589
- Ctsk: (TS22, RNA in situ) PMID:15582152; (TS24, RNA in situ) PMID:15582152; 2 more
- Sult2b1: (TS28, RT-PCR) PMID:12639899; (TS23, RT-PCR) PMID:12639899
- Pou2af1 (POU domain, class 2, associating factor 1): (TS28, RT-PCR)
- Chodl: (TS17, RNA in situ) PMID:12466854; (TS27, RT-PCR) PMID:12466855; 4 more
- Kifc1: (TS28, northern) PMID:10775188; (TS28, RT-PCR) PMID:15112104; 1 more
- Dync1i1: (TS28, RT-PCR) PMID:20657784; (TS28, RT-PCR) PMID:15939374; 5 more
- Clic4: (TS28, RNA in situ) PMID:24886590
- Chrdl1 (chordin-like 1): (TS28, northern) PMID:11118896; (TS28, northern) PMID:11401399
- Megf10: (TS20, RT-PCR) PMID:19915564; (TS28, RT-PCR) PMID:17643423; 2 more
- B830012L14Rik: (TS20, RT-PCR) PMID:21706278; (TS26, northern) PMID:21706278; 7 more
- Kcnc4: (TS27, RT-PCR) PMID:21912965; (TS28, western) PMID:21912965; 3 more
- Osbp2: (TS28, RT-PCR) PMID:12215260
- D11Pas29: (TS28, RT-PCR) PMID:12383505
- Hk1: (TS27, northern) PMID:10070152; (TS28, northern) PMID:10070152; 5 more
- Adck2: (TS28, knock-in reporter) PMID:24194600
- Tcf20 (transcription factor 20): (TS21, RNA in situ) PMID:24952961; (TS28, RNA in situ) PMID:24952961; 4 more
- Mrpl58 (mitochondrial ribosomal protein L58): (TS28, RT-PCR) PMID:32987154; (TS28, knock-in reporter) PMID:24194600
- Dnaaf3: (TS28, RT-PCR) PMID:31107948
- Raf1: (TS28, northern) PMID:10704835; (TS24, northern) PMID:1690378
- Zfp148: (TS28, RT-PCR) PMID:31455666
- Mir181c: (TS28, RT-PCR) PMID:17597072
- Neat1 (nuclear paraspeckle assembly transcript 1 (non-protein coding)): (TS28, RNA in situ) PMID:21444682; (TS28, northern) PMID:17270048; 1 more
- Vangl2: (TS24, western) PMID:21404367; (TS20, RNA in situ) PMID:16487141; 9 more
- Timeless: (TS27, western) PMID:25448545; (TS28, western) PMID:25448545; 7 more
- Mib1: (TS28, northern) PMID:16061358; (TS21, RNA in situ) PMID:24952961; 4 more
- Rgma: (TS27, RT-PCR) PMID:14749425; (TS26, RNA in situ) PMID:14678836; 2 more
- Flrt1: (TS28, western) PMID:21673655; (TS27, western) PMID:21673655; 5 more
- Rnf181: (TS23, RNA in situ) PMID:21267068
- Trappc10: (TS17, RNA in situ) PMID:12466854; (TS23, RT-PCR) PMID:12466855; 2 more
- Slc39a3: (TS28, northern) PMID:14525987; (TS23, RNA in situ) PMID:21267068
- Mfng: (TS28, northern) PMID:10341080; (TS28, northern) PMID:19479951
- 4930503B20Rik: (TS23, RNA in situ) PMID:21267068

Structure: brain
Identifier: EMAPA:16894
Parent terms: is a organ; part of central nervous system; part of head
Child terms with annotated genes: forebrain (9265); hindbrain (7018); midbrain (5710); brain venous system (4); brain meninges (305); brain ventricle (649); brain floor plate (10); brainstem (2765); brain ventricular layer (3784); brain marginal layer (11); brain mantle layer (42); choroid plexus (2708); brain subventricular zone (1341); midbrain-hindbrain junction (202); brain blood vessel (87); brain ependyma (126); brain gray matter (7433); brain vascular element (180); brain white matter (337); circumventricular organ (13); forebrain-midbrain boundary region (1002); brain roof plate (1935); brain ventricle and choroid plexus (2866); neuromere (282)
